# regulation of cytoskeleton organization

Organism: Homo sapiens
Source: miEAA, miRPathDB GO Biological process mature

microRNAs (41):
- hsa-miR-130b-3p
- hsa-miR-487a-3p
- hsa-miR-92a-3p
- hsa-miR-574-3p
- hsa-miR-132-3p
- hsa-miR-155-5p
- hsa-miR-195-5p
- hsa-miR-9-3p
- hsa-miR-31-5p
- hsa-miR-29b-3p
- hsa-miR-200b-3p
- hsa-miR-200c-3p
- hsa-miR-1-3p
- hsa-miR-9-5p
- hsa-miR-27a-3p
- hsa-miR-130a-3p
- hsa-miR-146a-5p
- hsa-miR-145-5p
- hsa-miR-34a-5p
- hsa-miR-133b
- hsa-miR-99b-3p
- hsa-miR-5011-5p
- hsa-miR-519c-3p
- hsa-miR-663a
- hsa-miR-519a-3p
- hsa-miR-181a-5p
- hsa-miR-519b-3p
- hsa-miR-448
- hsa-miR-221-3p
- hsa-miR-21-5p
- hsa-miR-144-3p
- hsa-miR-25-3p
- hsa-miR-199a-5p
- hsa-miR-126-3p
- hsa-miR-223-3p
- hsa-miR-149-5p
- hsa-miR-133a-3p
- hsa-miR-144-5p
- hsa-miR-92b-3p
- hsa-miR-19a-3p
- hsa-miR-190a-3p
